GO term: deoxyguanosine catabolic process
Species: Escherichia coli K-12
Database: Gene Ontology annotations
Description: The chemical reactions and pathways resulting in the breakdown of deoxyguanosine, a nucleoside consisting of the base guanine and the sugar deoxyribose.
Identifier: GO:0006161
Synonyms: deoxyguanosine breakdown; deoxyguanosine catabolism; deoxyguanosine degradation
Parent terms: is a 2'-deoxyribonucleoside catabolic process; is a purine deoxyribonucleoside catabolic process
Aspect: biological process
Evidence codes: IBA biological aspect of ancestor; IDA direct assay

Genes annotated directly (1):
- xapA (xanthosine phosphorylase): involved in, IDA PMID:3042752; IBA
